Organism: Homo sapiens
Source: Alliance of Genome Resources disease annotations
Evidence codes: IAGP association of genotype and phenotype

Associated genes (1):
- DSP (desmoplakin): implicated, IAGP

Further genes annotated to more specific terms (22):
IGFBP3 EXPH5 FERMT2 ITGA3 PLEC MMP1 LAMC2 KRT14 COL17A1 GRIP1 CD151 LAMB3 ITGA6 MMP9 KLHL24 FERMT3 KRT5 ITGB4 DST COL7A1 FERMT1 LAMA3

Disease: epidermolysis bullosa
A vesiculobullous skin disease that is characterized by formation of blisters with only minor skin trauma, which can cause widespread wounds, dehydration, electrolyte abnormalities, and severe infection, frequently develops_from mutations in connective tissue elements, including genes encoding keratin, collagen, and laminin.
Identifier: DOID:2730
Synonyms: acantholysis bullosa
Parent terms: is a vesiculobullous skin disease; is a Skin Abnormalities; is a Genetic Skin Diseases
Child terms with annotated genes: Kindler syndrome (3); junctional epidermolysis bullosa (7); epidermolysis bullosa simplex (8); epidermolysis bullosa dystrophica (4)
